Organism: Danio rerio
Source: Gene Ontology annotations
Aspect: molecular function
Evidence codes: IEA electronic annotation

Genes annotated directly (2):
- kdm4ab (lysine demethylase 4A b): enables, IEA
- kdm4aa (lysine demethylase 4A a): enables, IEA

GO term: histone H3K9me2/H3K9me3 demethylase activity
Catalysis of the removal of a methyl group from a tri or a dimethyl-lysine residue at position 9 of the histone H3 protein. This is a dioxygenase reaction that is dependent on Fe(II) and 2-oxoglutarate.
Identifier: GO:0140684
Synonyms: histone H3-tri/dimethyl-lysine-9 demethylase activity
Parent terms: is a 2-oxoglutarate-dependent dioxygenase activity; is a histone H3K9 demethylase activity
